# Tead4 (TEA domain family member 4) (part 2 of 5)

Organism: Mus musculus
Source: UniBind robust binding sites
Method: ChIP-seq peaks with a well-placed motif match, within 1000 bases of a transcription start site; from most of the collection's experiments

Genes with a site, most supported first, continued:
ENSMUSG00000056418 Nck1 Srprb Acp3 Tex264 Hemk1 Nprl2 Cyb561d2 Hyal2 Hyal3 Ifrd2 Gm16343 Ip6k1 4930535L15Rik Dag1 Klhdc8b Ccdc71 Nradd Mlh1 Epm2aip1 Clasp2 Crtap Osbpl10 Xirp1 Higd1a
ENSMUSG00000111079 Tmem42 Gm9856 Gm49323 Usp27x Gm14379 Ccdc120 Hdac6 Rpgr Usp9x Araf Bcorl1 Aifm1 Plxna3 Slc10a3 Vbp1 Pls3 Spin4 Eda2r Apool Chm Armcx1 Spin2c Mbtps2 Pdha1
Piga Tceanc Arhgap6 Xkr4 Tcea1 Rb1cc1 Adhfe1 Vcpip1 Gm39590 Tram1 Ly96 Gm20587 Paqr8 6720483E21Rik Ogfrl1 Phf3 Prim2 1700001G17Rik Gm23792 Dst Arid5a Unc50 Coa5 Gm16151 Rpl31
Tbc1d8 Map4k4 Il1r1 Mrps9 Gulp1 Col3a1 ENSMUSG00000105211 Dnah7b Gm28055 Gm31812 Nab1 Osgepl1 Gm18800 Mir7681 Sgo2a Ndufb3 Hycc2 Casp8 Trak2 Mpp4 Nrp2 Creb1 Fzd5 Plekhm3 Rpe
Ikzf2 Bard1 Smarcal1 Gm29186 Arpc2 Cnot9 Slc23a3 Stk11ip Mrpl44 Rhbdd1 Trip12 Fbxo36 Cops7b Ngef Gm38365 Usp40 ENSMUSG00000099848 ENSMUSG00000101997 Gm28382 Otos Agxt Sept2 Thap4 ENSMUSG00000101952 Relch
Pign Bcl2 Kdsr Tsn Cfap221 Tmem37 Zranb3 R3hdm1 Gm37283 Zp3r Ikbke Rab29 Slc45a3 Tmcc2 Ppp1r15b Gm26616 Snrpe Gm37368 Cyb5r1 Lgr6 Shisa4 Ipo9 Tnni1 Camsap2 ENSMUSG00000104509
Zfp281 Platr23 Cfhr1 Cfhr4 Cfh Kcnt2 Tpr Odr4 Hmcn1 Arpc5 Rgl1 Dhx9 Glul Teddm2 Mir8114 Ier5 Gm5532 Zbtb37 Gas5 Gm26224 Gm22357 Gm22489 Gm37638 Prrc2c Fmo1
Nme7 Blzf1 Sft2d2 Mpc2 Dcaf6 Mpzl1 Pou2f1 Gm26665 Aldh9a1 Uap1 Gm37748 Pfdn2 Nit1 Gm37154 Ncstn Copa Casq1 Pigm Gm7804 Spta1 Fh1 Cox20 Gm38300 Kif26b Tfb2m
Cnst Gm38169 Gm38293 Sde2 Ephx1 Nvl 1700056E22Rik Mtarc2 Smyd2 Flvcr1 ENSMUSG00000097845 Tatdn3 Nsl1 Gm38161 Pacc1 Gm37432 Lpgat1 Sertad4 Gm15867 Irf6 Gm37887 Iyd Cnksr3 Nup43 ENSMUSG00000112146
Fbxo30 B230208H11Rik Adat2 Pex3 Ccdc28a ENSMUSG00000096977 Mtfr2 ENSMUSG00000110967 Rps12 Slc18b1 Stx7 Enpp1 Arg1 ENSMUSG00000112758 Gm36908 Echdc1 ENSMUSG00000110830 Gm30698 Frk Gm31378 ENSMUSG00000111355 Rpf2 ENSMUSG00000065870 Snord3a Fig4
Ak9 Pdss2 Bend3 ENSMUSG00000111368 Prep Hace1 Gopc Rps19-ps10 Nus1 Gja1 Lims1 Ranbp2 Sh3rf3 ENSMUSG00000055958 Septin10 Sowahc Pla2g12b Mcu ENSMUSG00000071280 ENSMUSG00000112592 Sar1a ENSMUSG00000112581 Tysnd1 Hk1 Hk1os
Kifbp ENSMUSG00000105203 Dnajc12 Egr2 ENSMUSG00000112793 Slc16a9 Gm48023 Zwint Susd2 Gstt2 Pofut2 Gm10941 Itgb2 Pttg1ip Sumo3 Hacl2 Casp14 Arid3a Sbno2 Atp8b3 Gm29093 Izumo4 Sppl2b Gng7 Mfsd12
Nfic BC025920 Zfp873 ENSMUSG00000112110 Gm4924 Igf1 Gm30073 Actr6 Mir1931 Ndufa12 Dcn Gm48884 LOC118567817 Rlig1 Krr1 Tbc1d15 ENSMUSG00000093404 Cnot2 Gm31593 Frs2 Slc35e3 Saxo6 Grip1 Gm47009 Gm38289
Wif1 Gns Xpot Rxylt1 Gm47582 Eef1akmt3 B4galnt1 Mars1 Inhbc R3hdm2 Stat6 Atp5f1b ENSMUSG00000111947 Snord59a Timeless Cs ENSMUSG00000081208 Rnf185 8430429K09Rik Smtn Sf3a1 Ccdc157 Nf2 Mrps24 Urgcp
Ube2d-ps Polm Ogdh Zmiz2 Ddc Egfr Pno1 Dnaaf10 Gm12022 Slc1a4 Sertad2 Lgalsl Gm12037 Tmem17 Commd1 Commd1b Xpo1 Ahsa2 1700030C12Rik Gm47279 Efemp1 Rps27a Clhc1 Gm12111 Mir103-1
Timd2 Sgcd Gm25296 Trim7 ENSMUSG00000082116 Zfp62 Mgat4b Zfp354b Col23a1 ENSMUSG00000108218 9530068E07Rik Hspa4 Leap2 ENSMUSG00000085718 Slc22a21 Rapgef6 Anxa6 ENSMUSG00000087347 2810021J22Rik 2310033P09Rik ENSMUSG00000072898 Tom1l2 Drc3 Aldh3a2 Prpsap2
Gm12273 Specc1 Ncor1 Trim16 ENSMUSG00000085113 Arhgap44 Zkscan6 Usp43 Stx8 Cfap52 Aurkb Borcs6 Snord118 Sat2 Eif4a1 Nlgn2 Plscr3 Eif5a Slc2a4 Phf23 Dvl2 Gm21988 Rnasek Gp1ba Zfp3
Mybbp1a Pafah1b1 Mettl16 Ovca2 Nsrp1 Mir423 Taok1 Nufip2 Dhrs13 Dhrs13os Fam222b Unc119 Slc46a1 Vtn Ift20 Tnfaip1 Wsb1 Atad5 Tefm Rnf135 Rhot1 Gm17268 Slfn9 ENSMUSG00000064856 Lhx1
Mrm1 Myo19 Pigw Usp32 Bcas3 Ypel2 Gdpd1 Gm11479 Trim37 Gm11491 ENSMUSG00000095969 Dynll2 Srsf1 Gm11508 Vezf1 ENSMUSG00000018378 Nme1 Nme1-nme2 Ankrd40cl Itga3 Slc35b1 Gm29477 Spop Cbx1 Gm11532
Scrn2 Mllt6 Lasp1 Stard3 1700003D09Rik Gm12359 Casc3 Rara Krtap4-25 Krt19 Odad4 Stat5a Atp6v0a1 Mir6928 Mlx Tubg2 Vps25 Nbr1 ENSMUSG00000064702 Etv4 Mpp2 Ubtf Rundc3a Eftud2 Dnaaf19
Gosr2 C130046K22Rik Cdc27 Myl4 Ddx42 Ccdc47 Smarcd2 Icam2 Tex2 Smurf2 ENSMUSG00000099125 Sox9 Cpsf4l Fdxr Kctd2 Atp5pd Grb2 Tmem94 H3f3b Unc13d Exoc7 Prpsap1 Gm34418 Cyth1 Cant1
Cenpx Lrrc45 Zfp750 Metrnl Rab10os Atad2b Gm48633 Wdr35 Gm35208 Nbas Gm4804 Kcnf1 Pdia6 Odc1 Gm22748 Gm19196 Klf11 Id2 Adi1 Fam110c Hbp1 Nampt Polr1f Ahr Gm48236
Etv1 Stxbp6 Prkd1 Scfd1 Heatr5a ENSMUSG00000096349 Ralgapa1 ENSMUSG00000046747 ENSMUSG00000092949 Brms1l Clec14a Gm22973 Rpl21-ps3 Gm527 Mis18bp1 Rps29 ENSMUSG00000099021 ENSMUSG00000105788 ENSMUSG00000106279 Pole2 Gm47545 Klhdc1 Klhdc2 ENSMUSG00000087700 Gm11042
ENSMUSG00000113031 Sgpp1 Hspa2 Fntb Fut8 ENSMUSG00000112150 9230116L04Rik ENSMUSG00000112545 Dpf3 Zfyve1 Dlst Esrrb Vash1 Gm8557 Nrxn3 Sel1l Gm47116 Gm20682 Foxn3 Ccdc88c Cpsf2 Ndufb1 Rin3 Golga5 Btbd7
Ddx24 Serpina5 Dicer1 Syne3 Yy1 Gm34220 Ppp2r5c Gm26912 Zfp839 Tecpr2 Eif5 ENSMUSG00000113830 Btbd6 Brf1 9230104M06Rik Tedc1 Sp4 Macc1 Net1 Klf6 Pitrm1 Larp4b Zmynd11 Mtr Lgals8
Gm30239 Ggps1 Arid4b A530046M15Rik Trim27 Nkapl H2ac13 H3c10 ENSMUSG00000105014 H2ac15 H2bc15 ENSMUSG00000105580 Gm11292 C230035I16Rik H3c8 H3c6 H2bc6 ENSMUSG00000080741 H2bc3 H2ac5-ps H2ac4 ENSMUSG00000106203 H3c2 Slc17a2 Gm11343
Gmnn Acot13 Tdp2 Mrs2 E2f3 Uqcrfs1 Hus1b Serpinb1a Serpinb6a Nqo2 Ripk1 4930447K03Rik Fam50b 1700011B04Rik Gm48694 Gm26395 ENSMUSG00000114732 Gm47061 Smim13 Gm26877 Hivep1 Tbc1d7 Gm33489 Nup153 Zfp169
ENSMUSG00000053181 Bicd2 Spin1 Gadd45g Thoc3 4833439L19Rik Faf2 Gprin1 Nsd1 Fam193b Hnrnpa0 Gm48397 Platr25 Fbp2 Slc35d2 ENSMUSG00000110393 Zfp369 Zfp457 Zfp459 Zfp874b Zfp58 ENSMUSG00000044081 Zfp65 Zfp85 Zfp493
Zfp273 Ndufs6 Trip13 Brd9 Cep72 Ell2 Arsk Skic3 Arrdc3 9330111N05Rik Gm4211 Polr3g Mblac2 ENSMUSG00000089940 Zcchc9 Msh3 Dhfr Zfyve16 Homer1 Jmy Bhmt F2rl1 Gm5086 Gm29501 Ptcd2
Mrps27 Smn1 Slc30a5 Pik3r1 ENSMUSG00000114717 Cd180 Dimt1 Elovl7 Gm38397 Mier3 Gm15324 ENSMUSG00000114656 Mrps30 ENSMUSG00000097411 Rpp14 Acox2 Gm48370 Ptprg Gm21738 Ppp3cb 1810062O18Rik Zswim8 Dusp13b Samd8 Polr3a
Gm26660 Dcp1a Mustn1 Timm23 Parg Tspan14 Gm49125 Ddhd1 Mir5131 Wdhd1 Socs4 Gm49150 ENSMUSG00000114977 Ap5m1 Exoc5 Rnase10 Gm49256 Chd8 Gm43766 Mettl3 Lrp10 ENSMUSG00000115767 Ajuba Psmb5 Bcl2l2
Gm20521 Pabpn1 Myh7 Ipo4 Tinf2 Gm49067 Cideb Sdr39u1 Cpap Parp4 Mphosph8 Btf3-ps18 Xpo4 Sacs Dleu2 ENSMUSG00000097997 ENSMUSG00000098626 Wdfy2 Mir8098 Pinx1 Msra Hmbox1 Ints9 Gm48433 Gm48449
Elp3 Adra1a R3hcc1 Bin3 Gm49417 Itm2b Gm49164 Lcp1 Tsc22d1 Mtrf1 Diaph3 Klf5 Ndfip2 9330188P03Rik ENSMUSG00000092664 Gpc6 Mbnl2 Dock9 Tm9sf2 ENSMUSG00000085615 Gm22031 Prkaa1 Gm38282 Lifr Wdr70
Ugt3a1 Amacr Zfr Mtmr12 ENSMUSG00000115840 ENSMUSG00000115355 Otulin Trio Zfp706 Grhl2 Gm16136 Ubr5 Gm8705 ENSMUSG00000115009 Atp6v1c1 Angpt1 Sybu ENSMUSG00000115137 Ext1 Colec10 Dscc1 Deptor Sntb1 ENSMUSG00000115200 Fbxo32
Gm15943 Klhl38 ENSMUSG00000084485 Tmem65 Gm7691 Lratd2 ENSMUSG00000097493 Asap1 Adcy8 Tmem71 Peg13 Ptk2 Gm49066 Slc45a4 Top1mt Zc3h3 Nrbp2 Parp10 Oplah Kifc2 Zftraf1 Zfp7 Gm49527 Kctd17 Triobp
Tmem184b Cby1 Fam227a Josd1 Mrtfa Ep300 ENSMUSG00000103520 ENSMUSG00000080527 Rangap1 Srebf2 Cyb5r3 Ttll1 Bik Ttll12 Pnpla3 Mir6392 Prr5 Arhgap8 Gm20556 Cdpf1 Trmu Brd1 Pim3 Trabd 1810021B22Rik
Sco2 C230037L18Rik Abcd2 Ano6 ENSMUSG00000097643 4833422M21Rik Slc38a2 Rapgef3 Kansl2 Cacnb3 Ddx23 Drc2 Fkbp11 4930578M01Rik Dnajc22 Tmbim6 Nckap5l Racgap1 Gm25897 Lima1 Atf1 Csrnp2 1110013H19Rik Smagp Eif4b
Tns2 Slc61a1 Pcbp2 Calcoco1 Zfp263 Zfp174 Crebbp Tfap4 Socs1 Zc3h7a Ercc4 Mpv17l Pdxdc1 Marf1 Snai2 Cebpd Rimbp3 Serpind1 Fam246a Slc25a1 Tango2 Comt Txnrd2 Mrpl40 Eif4g1
Clcn2 Mir7680 Etv5 Kng2 Kng1 St6gal1 BC106179 A230028O05Rik ENSMUSG00000092545 Atp13a3 Gm536 Wdr53 Fbxo45 Dynlt2b Tfrc Snx4 Zfp148 1700007L15Rik Mylk Hacd2 Slc49a4 ENSMUSG00000086324 Eaf2 Gsk3b Popdc2
Ccdc80 Atg3 Slc35a5 Bbx Pcnp Trmt10c Pros1 Robo1 D16Ertd472e Gabpa ENSMUSG00000098604 Rwdd2b Cfap298 ENSMUSG00000116607 Il10rb Ifngr2 Son Itsn1 Cryzl1 ENSMUSG00000116846 Cbr1 Vps26c Dyrk1a Hmgn1 Prdm15
ENSMUSG00000023795 ENSMUSG00000116838 Map3k4 4732491K20Rik Mas1 Pdcd2 Rgmb Lix1 ENSMUSG00000097379 Lnpep Zfp51 Gm49691 Zfp820 Gm7072 ENSMUSG00000098164 Zfp945 Pkmyt1 9530082P21Rik Eci1 Mlst8 Noxo1 Gfer Ndufb10 Hagh Fahd1
Ift140 Stub1 Pigq Dusp1 Nudt3 Rps10 ENSMUSG00000087387 Gm49804 Gm49801 Brpf3 ENSMUSG00000117007 Pim1 Tuba-rs1 Gm50244 Ndufv3 U2af1 ENSMUSG00000097305 Gm50127 ENSMUSG00000116414 ENSMUSG00000084600 Cyp4f15 Zfp870 Cyp4f14 Hnrnpm ENSMUSG00000092602
Pfdn6 Wdr46 B3galt4 ENSMUSG00000092512 H2-Aa Cyp21a2-ps Ddah2 Apom Bag6 H2-Q3 Dhx16 Gnl1 Prr3 H2-T22 Gm6034 Gm20530 ENSMUSG00000092317 1700071M16Rik Runx2 Nfkbie Hsp90ab1 Mrps18a Polr1c Yipf3 Srf
Ptk7 Tbcc Mrps10 AI661453 Cimip3 Tomm6os Tomm6 Mocs1 Zfp119a Chaf1a Rpl36 Clpp C3 Nudt12 Fbxl17 Ppp4r1 Ralbp1 ENSMUSG00000117229 Ndufv2 ENSMUSG00000073374 Tgif1 Smchd1 Ndc80 Mettl4-ps1 Ypel5
Crim1 ENSMUSG00000117648 Vit Cebpz Ndufaf7 Cdc42ep3 ENSMUSG00000088453 Dhx57 Morn2 Map4k3 Gm19689 Pkdcc ENSMUSG00000117393 Dync2li1 Gm49969 Abcg8 Abcg5 2010106C02Rik Socs5 Ppp1r21 Rab18 Colec12 Rock1 Gata6 Rbbp8
Rmc1 ENSMUSG00000117573 Cabyr ENSMUSG00000117627 Rnf138 Zfp24 Slc39a6 Elp2 Pik3c3 Iws1 ENSMUSG00000097363 Epb41l4aos Gm23639 Fam13b Egr1 Slc4a9 Ankhd1 Sra1 Slc35a4 Apbb3 Hdac3 Nr3c1 Yipf5 Sh3rf2 Spink1
Kcnn2 Dtwd2 Gm16283 Cd63-ps Gm27026 Gm41724 Gm50366 Gramd2b Slc12a2 Synpo Ndst1 Rps14 Napg Txnl1 St8sia3os Nars1 ENSMUSG00000114210 Psmg2 Seh1l Gm26910 Ska1 Cxxc1 Dym Smad2 Haus1
Adnp2 Rbfa Zfp516 Zfp407 Cyb5a Socs6 Mrpl21 Ighmbp2 Kmt5b Cdk2ap2 Aip Clcf1 ENSMUSG00000117873 Mrpl11 Eif1ad Banf1 Mus81 Sipa1 Cdc42ep2 Syvn1 Tm7sf2 Arl2 Atg2a Map4k2 Rasgrp2
Gpr137 Bad Fkbp2 Mark2 Spindoc ENSMUSG00000099923 Rtn3 Gm25855 Gm25894 ENSMUSG00000108414 Wdr74 Stx5a Tex54 Nxf1 Taf6l B3gat3 Tut1 Incenp ENSMUSG00000118100 ENSMUSG00000117700 Fen1 Tmem258 Pepf Mrpl16 Stx3
Patl1 Osbp Gnaq Mir496b ENSMUSG00000117699 Vps13a ENSMUSG00000046388 Gm50277 Aldh1a7 Tmc1 1110059E24Rik Abhd17b C330002G04Rik Klf9 Fxn Gm50101 Rfx3 ENSMUSG00000100075 Mlana Asah2 Papss2 Stambpl1 Fas Gm50173 Kif20b
Pcgf5 Gm47735 Hectd2 Cyp2c50 Tm9sf3 Gm16541 Gm16244 Scd2 Lzts2 Kazald1 Btrc ENSMUSG00000114673 Poll Dpcd Pprc1 Nolc1 Gbf1 Nfkb2 4833438C02Rik Slc68a1 Trim8 Arl3 Sfxn2 Cnnm2 Taf5
AA387883 1700054A03Rik Gm30381 Mxi1 Gm50393 Dusp5 Gm50394 Tcf7l2 Habp2 Grk5 Sephs1 Upf2 ENSMUSG00000118578 Cacnb2 Pdss1 ENSMUSG00000069136 Acbd5 Yme1l1 Mastl Ehmt1 Arrdc1 Anapc2 Ssna1 Nacc2 Notch1
Sardh Wdr5 ENSMUSG00000063611 Med27 Coq4 Trub2 Ptpa Pomt1 ENSMUSG00000086216 Angptl2 Hspa5 ENSMUSG00000085599 Ggta1 Gm43760 Pdcl Gm13556 ENSMUSG00000108210 ENSMUSG00000085201 Rpl35 Zeb2 Gm13470 Gm28639 Rbm43 Rif1 Arl5a
A430018G15Rik Arl6ip6 Prpf40a Upp2 Ccdc148 Wdsub1 Itgb6 Grb14 Gm13593 Bbs5 Gorasp2 Gm26558 Wipf1 Gm14425 Ift70a1 Rbm45 Ccdc141 Zfp385b Ube2e3 Gm14469 Cerkl Zswim2 Ctnnd1 Zdhhc5 Clp1
ENSMUSG00000097187 Or9m1b Or4c123 Mtch2 Celf1 Pacsin3 ENSMUSG00000087018 Mapk8ip1 Prdm11 Cd82 Ext2 Gm10800 Commd9 Nat10 Lmo2 Cd59b Gm10799 Qser1 Prrg4 Ccdc34 Nop10 Slc12a6 ENSMUSG00000096764 Arhgap11a Zfp770
Thbs1 Eif2ak4 Bmf Bub1b Ccdc32 Knl1 Rad51 Rmdn3 Mapkbp1 AV039307 Ttbk2 Mfap1b Wdr76 Mfap1a Eif3j1 ENSMUSG00000104603 Bloc1s6 Bloc1s6os Sqor Galk2 Gabpb1 ENSMUSG00000098024 Blvra Bcl2l11 Morrbid
Anapc1 Tmem87b Gm25703 Nop56 Cpxm1 Vps16 Pced1a Lzts3 Adissp ENSMUSG00000087405 Pank2 Mcm8 Trmt6 Snrpb2 Rbbp9 Sec23b Crnkl1 Cfap61 Cstdc2 Cst3 Zfp120 Zfp937 Ahcy 2310005A03Rik Cep250
Ergic3 6430550D23Rik Dlgap4 4930405A21Rik Manbal Src Lbp Plcg1 Chd6 Gm45447 Ttpal Serinc3 0610039K10Rik Sys1 Ube2c ENSMUSG00000086453 Pcif1 Zfp334 Gm11476 A530013C23Rik Pard6b Zfp217 ENSMUSG00000087442 Nelfcd Gid8
Ppdpf Fndc11 Helz2 Zbtb46 Mrps28 Zfand1 Snx16 Rbis Pde7a Hltf Naaladl2 Mynn Skil Fxr1 Gm43255 Cetn4 Bbs12 Gm43439 Spry1 Gm42922 Rpl31-ps15 Hspa4l Plk4 Mfsd8 Abhd18
Gm2011 Larp1b ENSMUSG00000105258 ENSMUSG00000106000 Platr4 Noct Maml3 Foxo1 Gm38034 Supt20 Med12l Gm43570 Arhgef26 Dhx36 Mir8120 Rsrc1 ENSMUSG00000103718 Mfsd1 Bche Serpini1 Pdcd10 Gm37256 Gm43326 6430573P05Rik Etfdh
4930579G24Rik ENSMUSG00000074513 Prss48 Smg5 Paqr6 Lmna Mex3a Fdps Hcn3 Scamp3 Gba1 Thbs3 Mir92b Gm55835 Il6ra Gm42809 Gm24608 Mir7669 Tpm3 S100a3 Selenbp1 Zfp687 ENSMUSG00000085956 Prune1 Arnt
Ciart H2ac18 Gm20634 ENSMUSG00000105610 Gm42743 Gm20628 H2bc18 Hjv Rbm8a Bcl9 Hsd3b3 Gm12431 Wars2 Gm25009 ENSMUSG00000085754 Gm15471 Dclre1b Ap4b1 Gm43064 Gm42699 Lrig2 ENSMUSG00000105659 Slc16a1 Rhoc Lrif1
A630076J17Rik Gm25592 Gstm4 Gm12500 Gm12525 Olfm3 Extl2 Slc30a7 Slc35a3 1700061I17Rik Snx7 Ptbp2 Tlcd4 F3 Fabp2 Synpo2 Camk2d ENSMUSG00000086679 Larp7 Zgrf1 Pitx2 Ostc Ppa2 Gm43254 Slc9b2
H2az1 ENSMUSG00000105676 Gbp3 Lmo4 Rpl9-ps8 Znhit6 2410004B18Rik Syde2 Dnase2b Uox Gm24494 Rabggtb Gm43400 Gm26456 Zranb2 ENSMUSG00000105834 Plag1 Chchd7 Uba52rt Ubxn2b Ttpa Tstd3 Mms22l Manea Ube2j1
4933421O10Rik Rars2 Orc3 Cfap206 Smim8 Rigi Tzmp1 Topors Galt Fancg Stoml2 Atp8b5 Ccdc107 Rmrp Hrct1 Melk ENSMUSG00000086205 Slc25a51 ENSMUSG00000088892 Tbc1d2 Baat Gm12475 Smc2 Smc2os Abca1
ENSMUSG00000083735 Rad23b Txn1 Dnajc25 ENSMUSG00000092345 Ptbp3 ENSMUSG00000046145 ENSMUSG00000081755 Mup20 Mup3 ENSMUSG00000085404 Slc31a2 Slc31a1 ENSMUSG00000085223 Tnc Tlr4 Kdm4c ENSMUSG00000085482 Mpdz ENSMUSG00000086293 Dennd4c Mllt3 Gm12631 Hacd4 Fggy
Angptl3 Pgm1 Ror1 Ube2uos Jak1 BB031773 Oma1 Tmem61 Ndc1 Orc1 Prpf38a 8030443G20Rik Nsun4 Tmem69 Tesk2 Mutyh Toe1 ENSMUSG00000070834 Kif2c Dph2 Cdc20 Tie1 2610528J11Rik Ybx1 Gm37817
Zmpste24 Ppt1 Trit1 ENSMUSG00000086153 Pabpc4 Bmp8a Mycbp ENSMUSG00000054304 Rragc Gm12905 Mir698 Mtf1 Zmym6 Gjb3 Phc2 Nhsl3 Marcksl1 Hdac1 Ptp4a2 ENSMUSG00000078531 Srsf4 ENSMUSG00000070717 ENSMUSG00000064949 Snora73b Med18
Fgr Slc9a1 Mir5122 Tent5b Nudc Pigv Arid1a Lin28a Extl1 Paqr7 Syf2 Pnrc2 Fuca1 ENSMUSG00000059291 Cdc42 Usp48 Hp1bp3 ENSMUSG00000078519 Pla2g5 Plekhm2 Dnajc16 Efhd2 Gm29367 Tmem51 Tmem51os1
Prdm2 Miip Fv1 Fbxo6 Ube4b Pik3cd Rere ENSMUSG00000085097 Errfi1 Klhl21 Gm9768 Dffb Cep104 Tnfrsf14 Pex10 Nadk Mib2 Mxra8 Mxra8os Sdf4 B3galt6 Akap9 Cldn12 Steap2 Sri
Abcb1b Gm5106 ENSMUSG00000099209 Cd36 Ptpn12 Gsap Pmpcb Tomm7 Nos3 ENSMUSG00000086769 Nub1 Rheb Gm26608 Insig1 Dnajb6 ENSMUSG00000053121 Selenoi Cib4 Cenpa ENSMUSG00000106229 Gm9924 Nrbp1 Gm9970 Slc4a1ap Supt7l
Rbks Babam2 Gm10463 Ywhah ENSMUSG00000081618 Gm22847 Gm43762 Wdr1 Rab28 ENSMUSG00000107259 Cc2d2a Fbxl5 Tapt1 Gm42984 Gm43092 Gm42481 Fam114a1 Mir574 Ugdh Gm43004 Guf1 ENSMUSG00000107291 Nipal1 Lnx1 Igfbp7
Albfm1 Cxcl5 Cxcl1 ENSMUSG00000088075 ENSMUSG00000060183 Scarb2 Ccng2 ENSMUSG00000094471 Gm8041 Prkg2 Hnrnpd 5430416N02Rik ENSMUSG00000098711 ENSMUSG00000098793 Gm42690 Cops4 ENSMUSG00000087786 Coq2 Ptpn13 Nudt9 Gm43545 Spp1 Gm43302 Gbp6 Zfp326
Gm42915 Gm22557 Gm15446 Plcxd1 Pgam5 Pus1 Gm42778 Pitpnb ENSMUSG00000099219 Gm27680 Gm42161 Ficd ENSMUSG00000086054 Hnf1aos2 ENSMUSG00000081282 Prkab1 Hspb8 Fbxo21 ENSMUSG00000088085 Plbd2 Aldh2 Gm42879 Atxn2 Gm15842 Gusb
Crcp Tmem248 Gm43483 Castor2 Gm15627 Gm43481 Gtf2ird1 Gm42882 Mir7228 Nsun5 Hip1 Ssc4d Upk3b Lrwd1 Alkbh4 Serpine1 Trim56 Slc12a9 Epo Zfp113 Trappc14 6330418K02Rik Sun1 Iqce Brat1
Fscn1 Spdye4b Rbak Gm42502 Rac1 Arpc1b Atp5mf Cyp3a25 Cyp3a59 Rpl21 Urad Gm15409 ENSMUSG00000108207 ENSMUSG00000054622 Gm42906 Samd9l 1700019G24Rik Sem1 Dlx5 Mios Coxfa4 Tmem106b Met Gm42852 Gm30270
Ndufa5 Snd1 Calu Atp6v1f Strip2 Klhdc10 2210408F21Rik Gm43800 Gm13844 Exoc4 Slc35b4 Cnot4 1700065J11Rik Akr1d1 Kdm7a Gm49041 Ndufb2 Gm16272 Gstk1 Zyx Tcaf1 Cul1 Ezh2 Rny3 Pdia4
Tmem176a Tmem176b Gpnmb Malsu1 Tra2a Ccdc126 Gm6559 Skap2 Gm44077 Gm15050 Mturn Gm28402 Inmt Itprid1 Herc6 Ccser1 Serbp1 Immt Gm44771 Polr1a Ptcd3 Retsat Elmod3 Gm15864 Gm32591
Loxl3 Nagk Zfp638 Spr-ps1 Dusp11 4930553P18Rik Tia1 C87436 A430078I02Rik 1600020E01Rik Anxa4 Aak1 2610306M01Rik Nfu1 Copg1 Mgll ENSMUSG00000097730 Chchd6 Cfap100 ENSMUSG00000107397 ENSMUSG00000097693 1810044D09Rik Slc6a6 Mrps25 Kbtbd8
ENSMUSG00000085413 Frmd4b Mitf Gm20696 Eif4e3 Arl8b Setd5 Gt(ROSA)26Sor Mtmr14 Camk1 Rpusd3 Brk1 Irak2 Atg7 Vgll4 Tsen2 Hnrnpf Wnk1 Pex26 M6pr Apobec1 Slc2a3 C1s1 Cdca3 Usp5
ENSMUSG00000055818 ENSMUSG00000107761 Mir7045 ENSMUSG00000030337 Tapbpl Ltbr Vwf Cracr2a Itfg2 Fkbp4 Gm10069 Pzp2 ENSMUSG00000107946 Gabarapl1 ENSMUSG00000097675 Etv6 Dusp16 Hebp1 Gm36582 Emp1 Slco1a4 Recql Golt1b Gm43909 Bhlhe41
Fgfr1op2 Ints13 Tm7sf3 Med21 Mrps35 Klhl42 Pthlh Gm15763 ENSMUSG00000070995 Ipo8 2610017A05Rik Caprin2 Bicd1 AU018091 Myadm Ptprh Ppp6r1 Gm44878 Cox6b2 Zfp787 Gm45841 Zfp78 Zfp954 Gm44697 Zfp418
ENSMUSG00000110105 Zik1 Zscan22 Trim28 Inafm1 Prkd2 Calm3 Dmpk Eml2 Mir330 ENSMUSG00000089636 Vasp ENSMUSG00000097266 ENSMUSG00000108854 Clasrp Rpl7a-ps8 Zfp180 Zfp112 Zfp108 Zfp93 Irgq Rabac1 Bckdha Exosc5 Egln2
Akt2 Zfp59 Zfp780b Gm44744 Supt5 Spint2 Zfp27 Mir7668 Gm44872 Nfkbid Hpn Gramd1a Gm12758 ENSMUSG00000086526 Lsm14a ENSMUSG00000108732 Kctd15 Gm44573 Gm20449 Zfp976 Zfp975 Zfp715 Ctu1 ENSMUSG00000108783 1700028J19Rik
Gm28496 Myh14 Atf5 Ptov1 Scaf1 Rcn3 Gm45669 Pih1d1 Aldh16a1 Tead2 Ntf5 Ppp1r15a Fgf21 Grwd1 ENSMUSG00000110020 Saa3 Ldha Nav2 Svip Gm38393 Snrpn Snurf Klf13 ENSMUSG00000108620 ENSMUSG00000087834
Arrdc4 Gm44946 Gm44645 Chaserr Gm44738 Mrps11 Mrpl46 Isg20 Gm44951 Ttll13 Prc1 Furin Gm44851 Crtc3 Alpk3 2900076A07Rik Btbd1 Stard5 Gm16638 Tlnrd1 Or14a258 Tmem135 Gm44995 Gm45223 Gm45222
Gm15416 Alg8 Pak1 Myo7a Gdpd5 Rps3 Snord15a Arap1 Folr1 Anapc15 Lamtor1 Tomt Rnf121 Xntrpc Xndc1 Chrna10 Pgap2 Or51ac3 Cavin3 Gm45667 Hpx Tmem41b Ctr9 Eif4g2 Copb1
Cyp2r1 Insc ENSMUSG00000108303 Arl6ip1 ENSMUSG00000109036 Sh2b1 Tufm ENSMUSG00000082922 Ypel3 ENSMUSG00000055323 Ino80e Hirip3 Taok2 Tmem219 Mvp Maz Zfp553 Dctpp1 Zfp764l1 Zfp764 Zfp688 Zfp689 B130055M24Rik Ctf1 Zfp696
Mir3103 ENSMUSG00000109225 Pstk Ptpre Pwwp2b Ifitm2 Gm45717 Rnh1 Mir210 Krtap5-5 Mrpl23 Gm49394 Tspan32 Nap1l4 Fadd Tpcn2 Evi5l Cers4 Gm7461 Gm6410 Shcbp1 Cars2 Ankrd10 Mir7238 Tubgcp3
4931415C17Rik Gm10060 Slc25a15 1810012K16Rik Gm45453 Polb Adam5 Letm2 Nsd3 Fnta Tti2 Snord13 Pofut3 Ppp2cb Gm45817 ENSMUSG00000054247 Gm45301 Gm38414 Lonrf1 Micu3 Frg1 Fat1 ENSMUSG00000110409 ENSMUSG00000084954 Ufsp2
Cfap96 Slc25a4 Gm16675 Spcs3 Sap30 4930512H18Rik Gm22018 Sh2d4a Zfp930 Gmip Yjefn3 Tm6sf2 Klhl26 Pik3r2 ENSMUSG00000100691 Map1s Ocel1 Mrpl34 Zfp961 Ap1m1 Calr3 1700030K09Rik Prmt9 Lsm6 Otud4
Gypa Noazfp Mir8111 Dcaf15 D8Ertd738e ENSMUSG00000087685 Thsd8 Hook2 Trir Fbxw9 A230103J11Rik Wdr83 Wdr83os Man2b1 1700051O22Rik ENSMUSG00000074178 Gm35850 Gm6658 Gm45427 Ces1g Gm15889 Herpud1 Gm15890 Psme3ip1 Rspry1
Kifc3 Usb1 Zfp319 Csnk2a2 Ces2e Ces2g E2f4 Elmo3 Thap11 Nutf2 ENSMUSG00000110586 Nfatc3 Slc7a6 Smpd3 ENSMUSG00000054069 Tango6 Rpl10-ps2 Pdf Terf2 Mir7075 Wwp2 Rfwd3 Mlkl Wdr59 Zfp1
Bcar1 Mon1b 1700030J22Rik Gm20694 ENSMUSG00000110459 Mphosph6 ENSMUSG00000074065 Gse1 1700016A09Rik Gm27030 Mvd Aprt Gm10612 Gm45893 Spg7 Rpl13 ENSMUSG00000064450 Cdk10 Spata2l Arv1 Ttc13 Fsaf1 Gnpat Ntpcr Gm26397
Tomm20 Pard3 Gm45746 Zfp1006 Gm10722 Gm10720 Dync2h1 Tmem123 Mir5618 Gm20416 Cfap300 Ccdc82 Gm47318 Gm23048 Gm50491 Dnmt1 Icam1 Atg4d Ilf3 Smarca4 Pigyl 1810064F22Rik Zfp599 Gm39307 Jam3
ENSMUSG00000111771 St3gal4 4930581F22Rik Chek1 Stt3a Gm26787 Tmem218 Ccdc15 Tbrg1 Zfp202 Mir100hg Tbcel Cbl Cenatac Gm47204 Phldb1 Tmem25 Gm48702 ENSMUSG00000110773 Atp5mg Sik3 Bud13 Rexo2 Nnmt Bco2
Il18 2310030G06Rik Sik2 Mir130c Slc35f2 Fbxo22 Imp3 Sin3a Ppcdc Fam219b ENSMUSG00000097445 Cyp1a1 Stoml1 Arih1 Thsd4 Calml4 2300009A05Rik Gm16759 Hacd3 Plekho2 Pif1 Trip4 Csnk1g1 Fbxl22 Sltm
Tcf12 Nedd4 Pigb Pigbos1 Rsl24d1 Myo5a Gm38083 Sack1b Eef1a1 Cox7a2 Myo6 Hmgn3 Gm29054 Ttk Snhg5 Gm38091 Morf4l1 Slc9a9 ENSMUSG00000100825 Gk5 Tfdp2 Rasa2 Slc25a36 Copb2 ENSMUSG00000051074
Gm28586 Pccb Ppp2r3a ENSMUSG00000101001 Gm36958 Gm47416 ENSMUSG00000084539 Gm29154 Nudt16 Atp2c1 Glyctk Pcbp4 Gm28959 Gm28111 Dcaf1 Tmem115 Rassf1 Gm9917 Sema3b Mst1r Traip Inka1 ENSMUSG00000088955 Qars1 Arih2
Slc25a20 Prkar2a ENSMUSG00000025646 Gm7628 Map4 Dhx30 Gm42638 Mir128-2 Trim71 Tgfbr2 Gm33460 Golga4 Exog 4930516B21Rik ENSMUSG00000110730 Ulk4 ENSMUSG00000110863 Gm26797 Tcaim Fyco1 ENSMUSG00000110834 Ppp2r3d Gpkow Otud5 Pim2
Slc35a2 Gm6787 Mid1ip1 Cdk16 Elk1 Zfp300 Upf3b Gm14565 6030498E09Rik ENSMUSG00000080896 Xpnpep2 Utp14a Firre Hs6st2 Hprt1 Mmgt1 Styx-ps Cd99l2 Lage3 Ikbkg Dkc1 Mpp1 Gk Gm14761 Eif2s3x
Fam90a1b Apoo ENSMUSG00000082406 Amer1 Zc4h2 Las1l Igbp1 Pin4 Phka1 Rlim Abcb7 Pbdc1 Cysltr1 2810403D21Rik Brwd3 Tceal8 Tceal5 Morf4l2 Morc4 Pak3 Alg13 Gnl3l Hsd17b10 Kctd12b Nbdy
ENSMUSG00000109128 Gm15172 Gm15201 Txlng Gm37329 ENSMUSG00000102706 ENSMUSG00000097797 ENSMUSG00000103067 Sgk3 Arfgef1 Cpa6 Eya1 Ube2w Gm38342 Tmem70 Jph1 Defb44-ps Gm28287 Tmem14a ENSMUSG00000093963 ENSMUSG00000102766 Sdhaf4 ENSMUSG00000102495 Lmbrd1 Rab23
Ptpn18 Uggt1 Fer1l5 Gm42417 Ankrd39 Actr1b Inpp4a ENSMUSG00000102231 Cnot11 1700066B17Rik Gm16894 Nck2 Uxs1 Gm38090 Cavin2 Nabp1 Pgap1 Sf3b1 ENSMUSG00000100309 Satb2 Aox2 Ppil3 Nif3l1 Orc2 Gm15834
Gm37760 Stradb Tmem237 ENSMUSG00000097573 Cdk15 Fam117b Wdr12 Cyp20a1 ENSMUSG00000103215 ENSMUSG00000083355 9530026F06Rik ENSMUSG00000086009 Gm29640 Gm37121 Gm4208 Rpl10a-ps1 ENSMUSG00000073656 Cps1 Apol7d Gm4319 ENSMUSG00000094655 ENSMUSG00000093956 Xrcc5 Cxcr1 Aamp
Pnkd Usp37 Cyp27a1 Abcb6 Gm28294 Chpf Tmem198 Farsb Mogat1 Pid1 Cab39 ENSMUSG00000091806 Gigyf2 Atg16l1 ENSMUSG00000095942 Ugt1a6b Ugt1a5 ENSMUSG00000102009 Gm36970 Rab17 Per2 Gm19085 Hdac4 Gm29099 Ankmy1
Capn10 Gpr35 Sned1 D2hgdh Macir Gm53038 ENSMUSG00000100457 Rnu4atac ENSMUSG00000107722 Steap3 Insig2 Ccdc93 Ddx18 Acmsd Map3k19 ENSMUSG00000101535 C4bp AA986860 Eif2d Rassf5 Slc41a1 Plekha6 Btg2 ENSMUSG00000101955 Arl8a
Elf3 Timm17a Gm37333 Tnnt2 Ascl5 Cacna1s Nr5a2 Gm4258 Gm37470 Cfhr2 Gm37777 Uchl5 Ro60 Gm29170 Rgs2 Pla2g4a Ptgs2 Ptgs2os Gm15479 Lamc1 Gm9530 Mr1 Acbd6 Axdnd1 Abl2
Rasal2 Gm36975 Gm37634 Tnfsf18 Gm7496 Gm16101 Dnm3 ENSMUSG00000066752 Mettl13 Fmo2 Prrx1 Kifap3 Atp1b1 Gm32569 Gpr161 ENSMUSG00000087886 ENSMUSG00000102363 Pogk Mir6347 Tmco1 Mgst3 Rxrg Nuf2 Gm10522 Fcgr2b
Mpz Sdhc Nr1i3 B4galt3 Ppox Usp21 Ufc1 Dedd Alyref2 ENSMUSG00000094668 Ly9 Cfap45 4933439K11Rik Crp Ifi211 Exo1 ENSMUSG00000094820 ENSMUSG00000103367 Gm37106 Desi2 Drc8 Smyd3 Ahctf1 ENSMUSG00000073486 Cdc42bpa
Coq8a Lefty1 Gm37431 Cnih3 1700047M11Rik Gm37223 ENSMUSG00000104419 Mtarc1 Iars2 Gm37785 Lyplal1 Gm37849 Rrp15 ENSMUSG00000097784 Gm37896 Vash2 Ppp2r5a Ints7 Dtl Traf5 Gm26879 Hsd11b1 Gm38118 Gm37650 Mir3962
A330023F24Rik Gm16897 Gm37334 Mthfd1l Dcph1 Esr1 Mtrf1l Ulbp1 Pcmt1 Gm24374 Sash1 Stxbp5 ENSMUSG00000097007 Stx11 Phactr2 Fuca2 Hivep2 Gm47760 Hebp2 Perp Pex7 Pde7b Ahi1 Hbs1l Sgk1
ENSMUSG00000097053 Gm23130 Enpp3 ENSMUSG00000111970 Epb41l2 Ptprk Gm48215 Rnf217 Trappc3l Gm26564 Gm47485 Tspyl4 Gm47054 ENSMUSG00000046463 Tube1 Fam229b Slc60a2b ENSMUSG00000097890 Mfsd4b3-ps Gtf3c6 Amd1 Ddo Cd164 Ccdc162 Sesn1
Ostm1 1700027J07Rik Crybg1 ENSMUSG00000075162 Gm5950 Gm22503 Gprc6a Gm40646 Asf1a ENSMUSG00000112175 Gcc2 Gm53043 Dnajb12 Ddit4 Anapc16 Ascc1 Pcbd1 Adamts14 Rpl27a-ps1 Gm48086 Vps26a Srgn Ccar1 Dna2 Hnrnph3
Pbld2 Pbld1 Sirt1 Gm26359 4930543I11Rik 4930545H06Rik Cabcoco1 ENSMUSG00000052426 Bicc1 1700113B09Rik C730027H18Rik Upb1 Cabin1 Gstt1 Mmp11 Chchd10 Dip2a Ftcd Col6a1 Slc19a1 Col18a1 Slx9 Ube2g2 Pfkl ENSMUSG00000112662
Gatd3a ENSMUSG00000099247 Or1i2 Gm47015 Wdr18 Stk11 Pwwp3a 2310011J03Rik Pcsk4 Reep6 ENSMUSG00000104429 Klf16 Adat3 Scamp4 Csnk1g2 Btbd2 Dot1l Lsm7 Gadd45b ENSMUSG00000083808 Thop1 Map2k2 Eef2 Zfr2 Mrpl54
Pip5k1c Cactin Ncln Gna11 Tle6 AU041133 ENSMUSG00000088270 Slc41a2 Nopchap1 Appl2 Nuak1 Gm47962 Polr3b ENSMUSG00000097309 ENSMUSG00000089451 Ric8b Ascl4 Fbxo7 ENSMUSG00000097692 Gm16271 Stab2 Washc3 Nr1h4 Nedd1 Gm49783
Cdk17 Ccdc38 Gm18391 Nr2c1 Gm29684 Gm48761 Poc1b Galnt4 Gm48768 Gm34574 Gm34921 ENSMUSG00000112082 Gm34983 Gm18409 Mgat4c E2f7 Osbpl8 Phlda1 Gm19005 Glipr1 Tmem19 Lyz2 ENSMUSG00000096357 Gm47899 Irak3
Tmbim4 Tbc1d30 Rassf3 Gm36041 Mon2 Slc16a7 Atp23 Mettl1 Cdk4 Gm23664 Dtx3 F420014N23Rik Dctn2 Gli1 Lrp1 Rdh1 Rdh16f1 Rdh9 Rdh16 Rdh7 Prim1 Cnpy2 Gm17201 Myl6b Rpl41
Ikzf4 Rab5b Dnajc14 Tmem198b Patz1 ENSMUSG00000088519 ENSMUSG00000084077 Sec14l4 Sec14l2 Lif Gm11032 Gm11961 Thoc5 Kremen1 Znrf3 Aebp1 Gck Gm11967 Ddx56 Ccdc201 Tns3 Hus1 Upp1 Cobl Ppp3r1
Etaa1 ENSMUSG00000086468 Aftph Peli1 ENSMUSG00000093168 Gm12052 B3gnt2 Cct4 ENSMUSG00000085665 Rel Mir6372 Fancl Ppp4r3b ENSMUSG00000086725 Cfap36 Gm12092 Gm12094 Acyp2 Psme4 Snrnp25 Mpg Nprl3 Spdl1 Wwc1 ENSMUSG00000080749
Pwwp2a Ublcp1 Clint1 Med7 Timd6 Rack1 Gm16170 Irgm1 Gm12185 Tgtp1 Mgat1 Sqstm1 Canx Cby3 Rufy1 Sar1b Aff4 Shroom1 Gm74490 Gm12212 ENSMUSG00000049427 Septin8 Slc22a5 Cdc42se2 Lyrm7
Slc36a1 Gm12249 Larp1 Irgm2 Sh3bp5l Zfp39 ENSMUSG00000086063 H2bc27 Mrpl55 2610507I01Rik Zkscan17 4933439C10Rik Nt5m Pemt Rai1 4930412M03Rik Mief2 Mir5100 Top3a Smcr8 Tmem11 Map2k3 Map2k3os Usp22 Aldh3a1
Slc47a1 Rnf112 B9d1 ENSMUSG00000060808 Sack1g Zswim7 Ttc19 Cenpv Snord49b Snord49a 2410006H16Rik ENSMUSG00000086674 Map2k4 ENSMUSG00000055134 Mir6406 Ndel1 Rpl26 Slc25a35 Vamp2 Cntrob Trappc1 Kcnab3 Rnf227 Mpdu1 Mir1934
